Organism: Homo sapiens
Source: Enrichr library PFOCR Pathways 2023
Set type: genes read from a pathway figure of a published paper
Resource: https://pfocr.wikipathways.org/

Genes (10):
PTEN MTOR STRADA RHEB STAMBP TSC1 PDK1 TSC2 NF1 GRB2

Set: PMC4107035 F3
Study: PMC4107035
